Organism: Mus musculus
Source: miEAA, GO Annotations mature

microRNAs (2):
- mmu-miR-466a-3p
- mmu-miR-466e-3p

microRNA set: response to water deprivation (GO:0009414)
